levamisole response variant
Caenorhabditis elegans, WormBase phenotype annotations

Animals exhibit variations in the response to the addition of levamisole compared to that observed in control animals. Levamisole is a cholinergic agonist.

Identifier: WBPhenotype:0000845
Parent terms: is a drug response variant
Child terms with annotated genes: levamisole hypersensitive (62); levamisole resistant (71)

Genes whose perturbation gives this phenotype (5):
- elp-1 (Echinoderm microtubule-associated protein-like elp-1;HELP domain-containing protein): (RNAi) WBPaper00034698
- oig-4 (Immunoglobulin domain-containing protein oig-4): (allele) WBPaper00038066
- lev-1 (Acetylcholine receptor subunit beta-type lev-1): (allele) WB:WBVar00143038
- lev-8 (AcetylCholine Receptor): (allele) WBPaper00035548
- goa-1 (Guanine nucleotide-binding protein G(o) subunit alpha): (allele) WBPaper00004721

Further genes annotated to more specific terms (128):
exoc-7, ced-6, T14B4.19, mgl-1, egl-4, bath-42, emc-3, unc-43, atrn-1, unc-85, eat-16, unc-73, dpy-8, gar-2, ncr-1, unc-3, 21ur-15611, ocrl-1, egl-24, dpy-7, unc-74, dpy-5, itr-1, egl-30, rab-6.2,
tax-6, exp-2, egl-23, acr-2, egl-15, dbl-1, unc-93, mgl-2, sma-6, exoc-8, unc-59, cav-1, rpm-1, egl-17, sup-10, egl-33, tom-1, 21ur-4908, emc-6, egl-2, sma-3, unc-108, unc-63, nra-2, 21ur-8828,
unc-29, bar-1, unc-68, fer-1, mir-4932, lev-10, mrpl-1, sma-4, eat-6, alh-6, sek-1, daf-19, lir-1, unc-31, acy-1, unc-103, unc-54, unc-53, egl-13, unc-22, abts-1, Y105E8B.17, egl-1, C11E4.15, sup-9,
dpy-9, glf-1, npr-1, perm-3, rpy-1, emc-1, lat-1, rpt-6, F02E8.9, mgl-3, exp-3, unc-11, emc-2, ser-1, nsy-1, 21ur-8730, paqr-2, nmr-1, hlb-1, egl-31, smn-1, nra-4, F53F10.9, snf-10, unc-50,
egl-26, eat-18, egl-5, egl-8, lev-11, del-8, cnp-3, age-1, ric-3, unc-25, emb-27, egl-36, sdc-1, unc-58, molo-1, unc-38, wdr-23, nfu-1, lin-7, lin-29, gsa-1, egl-38, unc-86, unc-47, cnb-1,
lev-9, pdtf-1, T13F2.16
